# spinal cord oligodendrocyte cell differentiation (GO:0021529)

Organism: Mus musculus
Source: miEAA, GO Annotations indirect mature

microRNAs (8):
mmu-miR-374b-5p mmu-miR-208a-3p mmu-miR-369-3p mmu-miR-219a-5p mmu-miR-499-5p mmu-miR-223-3p mmu-miR-26a-5p mmu-miR-7b-5p
